GO term: positive regulation of netrin-activated signaling pathway
Species: Drosophila melanogaster
Database: Gene Ontology annotations
Description: Any process that activates or increases the frequency, rate or extent of netrin-activated signaling pathway.
Identifier: GO:1902843
Synonyms: positive regulation of netrin signaling pathway; positive regulation of netrin-activated signal transduction pathway; positive regulation of netrin-activated signalling pathway; positive regulation of netrin-mediated signaling pathway; up regulation of netrin signaling pathway; up regulation of netrin-activated signal transduction pathway
Parent terms: is a positive regulation of signal transduction; is a regulation of netrin-activated signaling pathway
Regulates: positively regulates netrin-activated signaling pathway
Aspect: biological process
Evidence codes: IMP mutant phenotype

Genes annotated directly (1):
- erm (earmuff): involved in, IMP (occurs in medulla oblongata) PMID:29513217
